microRNA set: response to zinc ion (GO:0010043)
Species: Homo sapiens
Database: miEAA, GO Annotations indirect mature

microRNAs (105):
hsa-miR-1184, hsa-miR-1227-3p, hsa-miR-1252-5p, hsa-miR-125a-5p, hsa-miR-125b-5p, hsa-miR-1262, hsa-miR-1277-5p, hsa-miR-128-1-5p, hsa-miR-128-2-5p, hsa-miR-1289, hsa-miR-1299, hsa-miR-1305, hsa-miR-130b-5p, hsa-miR-140-3p, hsa-miR-143-3p, hsa-miR-146a-5p, hsa-miR-146b-5p, hsa-miR-185-5p, hsa-miR-186-5p, hsa-miR-190a-3p, hsa-miR-197-5p, hsa-miR-211-3p, hsa-miR-218-5p, hsa-miR-2276-5p, hsa-miR-26b-5p,
hsa-miR-302a-5p, hsa-miR-30c-5p, hsa-miR-3120-3p, hsa-miR-3127-5p, hsa-miR-3132, hsa-miR-335-5p, hsa-miR-34a-5p, hsa-miR-3529-5p, hsa-miR-375-3p, hsa-miR-378j, hsa-miR-379-5p, hsa-miR-3919, hsa-miR-4252, hsa-miR-4270, hsa-miR-4306, hsa-miR-4441, hsa-miR-4469, hsa-miR-4644, hsa-miR-4645-3p, hsa-miR-4668-5p, hsa-miR-4684-3p, hsa-miR-4701-3p, hsa-miR-4722-5p, hsa-miR-4731-5p, hsa-miR-4770,
hsa-miR-4773, hsa-miR-4781-5p, hsa-miR-4782-5p, hsa-miR-4787-5p, hsa-miR-4789-3p, hsa-miR-4793-3p, hsa-miR-4795-5p, hsa-miR-497-3p, hsa-miR-5011-5p, hsa-miR-508-5p, hsa-miR-5089-5p, hsa-miR-518a-5p, hsa-miR-5192, hsa-miR-527, hsa-miR-542-3p, hsa-miR-548aa, hsa-miR-548ap-3p, hsa-miR-548aw, hsa-miR-548t-3p, hsa-miR-5589-5p, hsa-miR-5706, hsa-miR-589-5p, hsa-miR-6088, hsa-miR-6128, hsa-miR-619-5p,
hsa-miR-627-3p, hsa-miR-642a-5p, hsa-miR-6502-3p, hsa-miR-6506-5p, hsa-miR-6511b-5p, hsa-miR-6512-3p, hsa-miR-6720-5p, hsa-miR-6721-5p, hsa-miR-6736-5p, hsa-miR-6742-3p, hsa-miR-6749-3p, hsa-miR-6754-5p, hsa-miR-6770-5p, hsa-miR-6776-5p, hsa-miR-6781-5p, hsa-miR-6807-5p, hsa-miR-6811-5p, hsa-miR-6835-5p, hsa-miR-6839-5p, hsa-miR-6889-3p, hsa-miR-6892-3p, hsa-miR-7153-5p, hsa-miR-744-5p, hsa-miR-766-3p, hsa-miR-7703,
hsa-miR-7846-3p, hsa-miR-8058, hsa-miR-8485, hsa-miR-875-3p, hsa-miR-9-5p
